Organism: Homo sapiens
Source: Harmonizome dataset GeneSigDB Published Gene Signatures
Set type: PubMedID
Association: gene-PubMedID associations by PubMedID of publication reporting gene signature
Measurement: association by data aggregation

Genes (7):
- FZD2 (frizzled class receptor 2)
- MFGE8 (milk fat globule EGF and factor V/VIII domain containing)
- MME (membrane metalloendopeptidase)
- MTARC1 (mitochondrial amidoxime reducing component 1)
- NOTCH2 (notch receptor 2)
- SLC2A3 (solute carrier family 2 member 3)
- TMBIM1 (transmembrane BAX inhibitor motif containing 1)

Set: 20179162-Table2a
Study: PMID:20179162
Link: http://genesigdb.org/genesigdb/signaturedetail.jsp?signatureId=20179162-Table2a
